upper jaw tooth mesenchyme
Mus musculus, Alliance of Genome Resources curated wild-type expression

Identifier: EMAPA:32864
Parent terms: is a upper jaw mesenchyme; part of upper jaw tooth; part of tooth mesenchyme
Child terms with annotated genes: upper jaw incisor mesenchyme (34); upper jaw molar mesenchyme (44); upper jaw tooth dental papilla (34)
Aspect: anatomical structure

Genes expressed here (2):
- Bmp2 (bone morphogenetic protein 2): (TS21, RNA in situ) PMID:8651889
- Bmp4 (bone morphogenetic protein 4): (TS21, RNA in situ) PMID:8651889

Further genes annotated to more specific terms (64):
Rbp1, Ppp3ca, Crabp2, Dlx2, Kit, Tfap2b, Wnt10a, Smad5, Smad1, Hhip, Tbx2, Snai1, Fgf10, Ptch2, Pcna, Bmpr1b, Runx3, Xbp1, Smoc2, Timp1, Gli2, Lef1, Pax9, Aldh1a1, Dlx1,
Msx2, Lrrn3, Egr1, Slc26a2, Dkk2, Yeats4, Ptch1, Gli1, Barx1, Tfap2a, Msx1, Aldh1a2, Hey1, Appl2, Aldh1a3, Grem1, Reln, Pcdhga12, Bmp6, Zfp354c, Fbln1, Kctd1, Dlx5, Slc26a1, Hey2,
Prnp, Prrx2, Dkk1, Chrd, Bmpr1a, Runx2, Tgfb1, Ppp3cb, Itgb5, Alcam, Smad9, Ncam1, Sost, Ppp3r1
